Organism: Homo sapiens
Source: Enrichr library COVID-19 Related Gene Sets 2021
Set type: gene sets from coronavirus studies: infection signatures, host interactors and screen hits
Resource: https://maayanlab.cloud/covid19/

Genes (497):
AATF ABHD8 ACRBP ACTB ACTG1 ACTR1A ADI1 ADRM1 AGPAT1 AGPAT2 AHCY AKT1S1 AKT2 ALDH3B1 ALDOA ALKBH5 ALOX12 ALOX5AP ALYREF ANP32B ANXA11 ANXA7 AP2M1 AP2S1 APEH
APH1A AQP10 ARAF ARF1 ARF5 ARHGAP30 ARHGDIA ARHGDIB ARMC7 ARPC1B ASF1B ATG101 ATG13 ATP5F1B ATP5F1D ATP6V0D1 ATP6V1F AURKAIP1 B3GALT4 B3GNT8 BAD BANF1 BAP1 BAX BCAP31
BORCS6 BRMS1 BSG BTBD2 CALM3 CAPN1 CAPNS1 CAPZB CARHSP1 CCDC12 CCDC124 CCDC69 CCDC71 CCDC9 CCDC92 CCNF CCT7 CD2BP2 CD99 CD99L2 CDA CDIPT CDKN1A CENPB CERS4
CES2 CFL1 CHID1 CHMP1A CHMP2A CHMP4B CHMP6 CHTF8 CLDN5 CLPTM1 CLTA CLTB CLU CMTM5 CNPY3 COPE CORO1A COTL1 CPNE5 CPTP CRAT CREB3 CSK CSRP1 CSTB
CTDNEP1 CTDP1 CTDSP1 CTDSPL CTNNBIP1 CTSZ CTTN CUEDC2 CYB5R1 CYB5R3 DAP DAPK3 DAXX DBNL DCPS DCTN2 DCTPP1 DDRGK1 DDX41 DEDD2 DEF6 DNAJB12 DNAJC4 DOHH DOK1
DYNLL2 DYNLRB1 ECH1 ECHS1 EDF1 EFHD2 EGFL7 EHD1 EIF1 EIF2B2 EIF4A3 EIF4E2 EIF5A EIF6 ELOVL1 EMD EMP3 ENO1 EPN1 ESAM EVI5L EXOSC4 FADD FBXW5 FDFT1
FDPS FERMT3 FH FKBP1A FKBP2 FKBP8 FNDC10 FOXP3 FTH1 FTL FUT7 FXYD5 G6PD GABARAP GAPDH GAR1 GAS2L1 GET3 GFI1B GID8 GNA15 GNAI2 GNAS GNB2 GP9
GPATCH4 GPSM3 GPX1 GPX4 GRK6 GRPEL1 GSK3A GTF2F1 GUCD1 H2AJ H2AX HADHA HCLS1 HDAC5 HDGF HDLBP HIRIP3 HLA-A HLA-B HM13 HMGA1 HMGN2 HMOX2 HPCAL1 HS1BP3
HSD17B10 HSPB1 IK ILK ILRUN IMPA2 INKA1 INPP5K IRAK1 ITGB5 ITPK1 JPT1 JUND KAT5 KCNQ1 KCTD2 KDELR1 KEAP1 KIAA0930 KIAA2013 KLF16 KLHDC3 LAMTOR1 LAPTM5 LHPP
LMAN2 LMNA LRP3 LRPAP1 LRRC59 LSM4 LSP1 LYL1 LYPLA2 MAF1 MAGED2 MAP2K2 MAP2K3 MAP3K11 MAP7D1 MAPK3 MARCHF2 MARCKSL1 MAZ MCOLN1 MDH2 MEA1 METRNL MGAT1 MGAT4B
MGLL MLF2 MMP24OS MOB2 MOSPD3 MPIG6B MPND MPST MRPL28 MRPL37 MRPS34 MSRA MTMR14 MUL1 MYL9 NAA60 NABP2 NACC1 NAIF1 NDUFAF3 NDUFB10 NDUFB11 NDUFB4 NDUFB9 NELFB
NELFE NFE2 NFKBIB NHERF1 NINJ1 NR1H2 NRGN NRM NT5M NUBP1 NUCB1 NUDC NUTF2 OAZ1 OSTF1 P4HB PAF1 PARVB PCIF1 PDAP1 PDLIM1 PEF1 PES1 PF4 PFN1
PGAM1 PGLS PHF23 PHOSPHO1 PINK1 PKM PKN1 PLOD1 PMVK PNPLA2 PNPLA6 POLDIP2 POLR2E POLR2L POP7 PPDPF PPIB PPM1G PPP1CA PPP1R11 PPP1R18 PPP1R7 PPP1R9B PPP2R1A PPP4C
PRCC PRDX2 PRDX5 PRDX6 PRKACA PRR7 PSMB2 PSMB3 PSMC1 PSMC5 PSMD2 PSMD4 PSMD7 PSMD8 PSME1 PSMF1 PTCRA PTMS PTP4A3 PTPA PTPN18 PTPN6 PYCARD R3HCC1 R3HDM4
RAB11B RAB1B RAB35 RAB8A RAC2 RAD23A RALY RBM42 RETREG2 RFC2 RHBDD2 RHOA RHOC RHOG RIC8A RIN3 RNF113A RNF122 RNF208 RNF40 RNF5 RNPEPL1 RPL28 RPN1 RPS6KA1
RPUSD1 RTF2 RUVBL1 RUVBL2 RXRA S100A10 S100A11 S100A4 SAMD14 SARS1 SART1 SASH3 SCAND1 SCYL1 SDF4 SEC13 SELPLG SEPTIN5 SGTA SH3BGRL3 SH3GL1 SHMT2 SIGMAR1 SLC10A3 SLC25A1
SLC25A11 SLC35A4 SLC38A5 SLC39A3 SLC48A1 SMARCB1 SMOX SNAI3 SNAPC2 SNRNP35 SNRPB SNX17 SQSTM1 SSNA1 SSU72 ST6GALNAC4 STK40 STX5 SURF4 SYNGR2 SZRD1 TADA3 TAGLN2 TALDO1 TANGO2
TBC1D10B TEX264 TFEB TFIP11 TFPT TGFB1 TIMM22 TIMP1 TKT TMEM115 TMEM250 TNFRSF1B TNIP1 TOLLIP TPI1 TPM3 TPRG1L TRADD TRAF7 TRAPPC1 TREML1 TRIOBP TSC22D4 TSPAN33 TSPO
TSR3 TSSC4 TST TTC1 TUBA1B TUBA1C TUBA4A TUBB4B TUFM TWF2 UBALD1 UBALD2 UBE2L3 UBE2M UBE2Q1 UBL4A UBL7 UBTD1 UBXN1 UQCRC1 URM1 USF2 VASP VAT1 VIM
VPS37B VRK3 VSIR WBP2 WDR1 WDR13 WDTC1 WIPI2 XRCC6 YIF1B YIPF3 YWHAH ZBTB45 ZDHHC3 ZNF213 ZNF219 ZNF282 ZNF524 ZNF622 ZNF768 ZNF787 ZNF865

Set: Top 500 up genes for SARS-CoV-2 middle-stage infection in human male blood from GSE161731
Study: GSE161731
